RNA export from nucleus (GO:0006405)
Caenorhabditis elegans, WormEnrichr library GO Biological Process AutoRIF Predicted zscore

Set type: genes predicted for the term from their co-expression with genes already linked to it

Genes (200):
aap-1, ani-1, apc-1, apc-17, apr-1, aspm-1, athp-1, athp-2, B0511.12, bath-34, bltp-2, bmk-1, brf-1, C08F8.3, C09D4.4, C28A5.1, C32D5.10, C49F5.6, C50B6.3, C50F2.2, capg-1, ccep-97, ced-4, cfp-1, citk-2,
cku-70, clk-2, crml-1, ctf-4, cyk-4, D1044.6, dcap-2, dcr-1, dna-2, dog-1, dom-3, drp-1, drsh-1, dscc-1, duo-1, duo-3, efl-1, emb-5, ergo-1, eri-1, exo-1, F12F6.1, F23D12.2, F26G1.1, F55A12.5,
F57C9.4, fcd-2, fsn-1, gei-6, gex-3, gld-3, gldr-2, glp-1, gon-14, gon-4, gro-1, gsox-1, H04D03.2, hcp-1, hcp-6, him-1, him-17, hira-1, hmp-2, hrpk-2, hsr-9, htp-3, icp-1, ints-2, ints-4,
ints-7, isw-1, K09E3.7, K12D12.5, kin-18, klp-19, lag-1, lat-1, lex-1, lin-35, lsd-1, mbtr-1, mcm-2, mcm-3, mcm-7, meg-2, mel-28, mes-4, met-2, mig-5, mip-2, mre-11, msh-5, msh-6, mtm-3,
mut-7, nasp-2, nefr-1, nfi-1, nmy-2, nop-1, nos-1, npp-10, npp-14, npp-15, npp-21, npp-3, npp-5, npp-6, npp-8, orc-1, orc-4, pcaf-1, pgap-1, picc-1, pig-1, plk-1, pold-1, pole-1, polq-1,
pqn-59, prp-8, R09A8.2, R119.1, R11D1.1, rad-50, rad-54.L2, rcor-1, rgr-1, rict-1, rif-1.1, rmh-1, rod-1, rrf-3, rsa-2, rtel-1, scc-1, scc-3, sec-5, secs-1, set-14, set-21, set-5, sftb-1, sgo-1,
sin-3, smc-3, smc-4, smc-5, smc-6, smgl-2, snpc-4, spd-2, spr-5, srgp-1, sumv-1, sup-17, supr-1, sur-2, swsn-7, T11G6.5, T16G12.6, T26A5.6, tbcd-1, tbck-1, thoc-2, tim-1, top-2, trcs-2, trr-1,
ttc-17, ubr-5, ulp-1, ulp-2, unc-40, unc-59, unc-71, usip-1, usp-46, usp-48, vps-51, W09D6.1, wago-1, wapl-1, wee-1.3, xpo-1, Y119C1A.1, Y24F12A.1, ythc-2, zen-4, ztf-1, ztf-18, ztf-20, ztf-8, zyg-9
